ANAPC11 (Homo sapiens): relations recorded in curated interaction databases

ANAPC11 interacts with ANAPC1 (IntAct/DIP/HPRD) [PMID 10922056, 12956947, 16648845, 25043029, 26083744, 27120157 and 1 more]; ANAPC10 (IntAct/DIP/BioGRID/HPRD) [PMID 10922056, 11739784, 16648845, 25043029, 26083744, 27120157 and 1 more]; ANAPC13 (IntAct/DIP) [PMID 25043029, 26083744, 27120157, 27509861]; ANAPC15 (IntAct/DIP) [PMID 25043029, 26083744, 27120157, 27509861]; ANAPC16 (IntAct/DIP) [PMID 25043029, 26083744, 27120157, 27509861]; ANAPC2 (IntAct/DIP/BioGRID/HPRD) [PMID 10230407, 10922056, 11739784, 12956947, 24163370, 25043029 and 4 more]; ANAPC4 (IntAct/DIP/BioGRID/HPRD) [PMID 10922056, 12956947, 16648845, 21926987, 23078409, 25043029 and 6 more]; ANAPC5 (IntAct/DIP/HPRD) [PMID 10922056, 12956947, 16648845, 25043029, 26083744, 27120157 and 1 more]; ANAPC7 (IntAct/DIP/HPRD) [PMID 10922056, 16648845, 25043029, 26083744, 27120157, 27509861]; APC2 (HPRD) [PMID 16648845]; BANP (IntAct/BioGRID) [PMID 32296183]; BEND2 (IntAct/BioGRID) [PMID 32296183]; BIRC6 (BioGRID) [PMID 24302728]; BUB1B (IntAct) [PMID 27509861]; CAPN11 (IntAct/BioGRID) [PMID 21988832]; CCNA2 (BioGRID) [PMID 24302728]; CCNB1 (BioGRID) [PMID 23708605]; CCT7 (BioGRID) [PMID 35271311]; CDC16 (IntAct/DIP/BioGRID/HPRD) [PMID 10922056, 11739784, 16648845, 20360068, 24163370, 25043029 and 3 more]; CDC20 (IntAct/DIP/BioGRID) [PMID 18997788, 25241761, 26387737, 27120157, 27509861, 27522463]; CDC23 (IntAct/DIP/BioGRID/HPRD) [PMID 10922056, 16648845, 24163370, 25043029, 26083744, 27120157 and 1 more]; CDC26 (IntAct/DIP/HPRD) [PMID 10922056, 16648845, 25043029, 26083744, 27120157, 27509861]; CDC27 (IntAct/DIP/BioGRID/HPRD) [PMID 10922056, 12956947, 14657031, 16364912, 16648845, 24163370 and 6 more]; CREB5 (IntAct/BioGRID) [PMID 32296183]; CRYBA2 (IntAct/BioGRID) [PMID 32296183].
ANAPC11 interacts with CSNK2A2 (BioGRID) [PMID 35271311]; CUL5 (BioGRID) [PMID 10230407, 31253590]; CYSRT1 (IntAct/BioGRID) [PMID 32296183]; DDX39A (BioGRID) [PMID 32393512]; DTX2 (IntAct/BioGRID) [PMID 32296183]; E2F1 (BioGRID) [PMID 25368385]; EFEMP1 (IntAct/BioGRID) [PMID 32296183]; EFEMP2 (IntAct/BioGRID) [PMID 32296183]; FBXO5 (IntAct/DIP/BioGRID) [PMID 16921029, 26083744]; FRS3 (IntAct/BioGRID) [PMID 32296183]; FZR1 (IntAct/DIP/BioGRID) [PMID 12956947, 18662541, 25043029, 26083744]; GPANK1 (IntAct/BioGRID) [PMID 32296183]; GRN (IntAct) [PMID 32814053]; H2AC4 (BioGRID) [PMID 32076268]; H2AC8 (BioGRID) [PMID 32076268]; H2BC3 (BioGRID) [PMID 32076268]; H3C1 (BioGRID) [PMID 32076268]; H3C10 (BioGRID) [PMID 32076268]; H3C11 (BioGRID) [PMID 32076268]; H3C12 (BioGRID) [PMID 32076268]; H3C2 (BioGRID) [PMID 32076268]; H3C3 (BioGRID) [PMID 32076268]; H3C4 (BioGRID) [PMID 32076268]; H3C6 (BioGRID) [PMID 32076268]; H3C7 (BioGRID) [PMID 32076268].
ANAPC11 interacts with H3C8 (BioGRID) [PMID 32076268]; HERC5 (BioGRID) [PMID 35671810]; HSD3B7 (IntAct/BioGRID) [PMID 32296183]; IQUB (IntAct/BioGRID) [PMID 32296183]; KRTAP11-1 (IntAct/BioGRID) [PMID 32296183]; KRTAP13-2 (IntAct/BioGRID) [PMID 32296183]; KRTAP19-2 (IntAct/BioGRID) [PMID 32296183]; KRTAP3-1 (IntAct/BioGRID) [PMID 32296183]; KRTAP3-3 (IntAct/BioGRID) [PMID 32296183]; KRTAP6-1 (IntAct/BioGRID) [PMID 32296183]; KRTAP6-2 (IntAct/BioGRID) [PMID 32296183]; MAD2L1 (IntAct) [PMID 27509861]; MAK (IntAct/BioGRID) [PMID 21988832]; MAP2K7 (BioGRID) [PMID 35271311]; MGAT5B (BioGRID) [PMID 32296183]; MLKL (IntAct/BioGRID) [PMID 21988832]; NKD2 (BioGRID) [PMID 21988832]; OXER1 (IntAct/BioGRID) [PMID 32296183]; P4HA3 (IntAct/BioGRID) [PMID 32296183]; PEX1 (IntAct) [PMID 32814053]; PRKAA2 (IntAct/BioGRID) [PMID 32296183]; PRKAB2 (IntAct/BioGRID) [PMID 32296183]; PTTG1 (BioGRID) [PMID 10922056, 11739784, 12956947]; RBPMS (IntAct/BioGRID) [PMID 32296183]; RELA (BioGRID) [PMID 34382737].
ANAPC11 interacts with RNF111 (IntAct/BioGRID) [PMID 22493164]; RNF123 (BioGRID) [PMID 29676528]; SLC35B1 (BioGRID) [PMID 35271311]; SLC7A6 (BioGRID) [PMID 35271311]; SPMIP9 (IntAct/BioGRID) [PMID 32296183]; TCEANC (IntAct/BioGRID) [PMID 32296183]; TLE5 (IntAct/BioGRID) [PMID 32296183]; TRIM25 (BioGRID) [PMID 29117863]; TRIM65 (IntAct/BioGRID) [PMID 22493164]; UBC (BioGRID) [PMID 25306923, 27259151]; UBE2C (BioGRID/HPRD) [PMID 11739784, 11804586, 16413484, 16455800, 17227951, 17360335 and 56 more]; UBE2D1 (BioGRID) [PMID 19475398, 19826003, 20080579, 26329581, 32307883]; UBE2D2 (BioGRID) [PMID 11739784, 12956947, 15256223, 16365295, 19826003, 20383333 and 5 more]; UBE2D3 (BioGRID) [PMID 18722180, 27653696]; UBE2K (BioGRID) [PMID 17632060, 18662541, 24930963]; UBE2L1 (BioGRID) [PMID 10922056]; UBE2S (BioGRID) [PMID 20080579, 21700221, 22529100, 23288039, 23708001, 23708605 and 24 more]; UBE2U (IntAct/BioGRID) [PMID 19690564]; WWOX (IntAct/BioGRID) [PMID 32296183]; ZAP70 (IntAct/BioGRID) [PMID 21988832].
ANAPC11 is in a complex with ANAPC1 (IntAct) [PMID 9695848, 14681455, 15678131, 16364912, 16896351]; ANAPC10 (IntAct) [PMID 9695848, 14681455, 15678131, 16364912, 16896351]; ANAPC13 (IntAct) [PMID 9695848, 14681455, 15678131, 16364912, 16896351]; ANAPC15 (IntAct) [PMID 9695848, 14681455, 15678131, 16364912, 16896351]; ANAPC16 (IntAct) [PMID 9695848, 14681455, 15678131, 16364912, 16896351]; ANAPC2 (IntAct) [PMID 9695848, 14681455, 15678131, 16364912, 16896351]; ANAPC4 (IntAct) [PMID 9695848, 14681455, 15678131, 16364912, 16896351]; ANAPC5 (IntAct) [PMID 9695848, 14681455, 15678131, 16364912, 16896351]; ANAPC7 (IntAct) [PMID 9695848, 14681455, 15678131, 16364912, 16896351]; CDC16 (IntAct) [PMID 9695848, 14681455, 15678131, 16364912, 16896351]; CDC23 (IntAct) [PMID 9695848, 14681455, 15678131, 16364912, 16896351]; CDC26 (IntAct) [PMID 9695848, 14681455, 15678131, 16364912, 16896351]; CDC27 (IntAct) [PMID 9695848, 14681455, 15678131, 16364912, 16896351].